# neuropeptide hormone activity

Organism: Homo sapiens
Source: Harmonizome dataset GO Molecular Function Annotations 2023
Set type: molecular function
Association: gene-molecular function associations from curated gene annotations
Measurement: association by literature curation

The action characteristic of a neuropeptide hormone, any peptide hormone that acts in the central nervous system. A neuropeptide is any of several types of molecules found in brain tissue, composed of short chains of amino acids; they include endorphins, enkephalins, vasopressin, and others. They are often localized in axon terminals at synapses and are classified as putative neurotransmitters, although some are also hormones. (Gene Ontology, GO_0005184)

Genes (27):
- ADCYAP1 (adenylate cyclase activating polypeptide 1)
- AGRP (agouti related neuropeptide)
- ASIP (agouti signaling protein)
- AVP (arginine vasopressin)
- CALCB (calcitonin related polypeptide beta)
- CCK (cholecystokinin)
- CORT (cortistatin)
- CRH (corticotropin releasing hormone)
- GAL (galanin and GMAP prepropeptide)
- GHRH (growth hormone releasing hormone)
- GRP (gastrin releasing peptide)
- HCRT (hypocretin neuropeptide precursor)
- NMB (neuromedin B)
- NPFF (neuropeptide FF-amide peptide precursor)
- NPPA (natriuretic peptide A)
- NPY (neuropeptide Y)
- OXT (oxytocin/neurophysin I prepropeptide)
- PENK (proenkephalin)
- PNOC (prepronociceptin)
- PPY (pancreatic polypeptide)
- PRLH (prolactin releasing hormone)
- PYY (peptide YY)
- PYY3 (peptide YY 3 (pseudogene))
- QRFP (pyroglutamylated RFamide peptide)
- SPX (spexin hormone)
- UCN (urocortin)
- VIP (vasoactive intestinal peptide)

Link: http://amigo.geneontology.org/amigo/term/GO:0005184
